Organism: Xenopus laevis
Source: Alliance of Genome Resources disease annotations
Evidence codes: IEA electronic annotation

Associated genes (1):
- prkra.L (protein activator of interferon induced protein kinase EIF2AK2 L homeolog): implicated via orthology, IEA based on PRKRA (Hsa)

Disease: dystonia 16
A multifocal dystonia that is characterized by early-onset progressive limb dystonia, laryngeal and oromandibular dystonia, and parkinsonism, and that has material basis in autosomal recessive inheritance of homozygous mutation in the protein activator of interferon induced protein kinase EIF2AK2 (PRKRA) gene on chromosome 2q31.
Identifier: DOID:0090048
Synonyms: DYT16; MIM:612067; PRKRA-RELATED CONDITION
Parent terms: is a autosomal recessive disease; is a multifocal dystonia
